slow embryonic development WBPhenotype:0000042
Caenorhabditis elegans, WormEnrichr library RNAi Phenotypes WormBase 2018

Set type: genes associated with a phenotype

Genes (86):
ama-1, aos-1, btb-6, byn-1, cacn-1, cdc-25.2, cdc-5L, cdc-73, cdk-2, cdk-9, ceh-32, cpsf-1, cpsf-2, cpsf-3, cyc-1, cye-1, cyh-1, cyl-1, dap-3, dhfr-1, dlc-1, dnj-22, eat-3, eif-2alpha, eif-2beta,
emb-5, F33D11.10, F36A2.7, F58F12.1, fib-1, gad-1, gsy-1, hmp-2, hsp-6, imb-3, inf-1, ints-11, ints-9, mdt-26, mex-5, mog-3, mrpl-15, mrpl-18, mrpl-9, ndua-13, ndub-10, nhr-6, nifk-1, nol-58, nsun-1,
nud-1, pabp-2, pcn-1, pfs-2, phb-1, phf-5, pole-2, pole-3, pri-1, prp-19, prp-31, prp-38, rars-1, rba-1, repo-1, rnf-113, rnp-7, rpb-3, rpn-5, rps-10, rrsr-1, sdha-2, snr-3, spt-16, stip-1,
syf-1, syf-2, T24C4.5, T26A8.4, taf-1, taf-4, timm-17B.1, ucr-2.3, wdr-12, wdr-20, ZC434.4
